Set: developmental timing variant WBPhenotype:0000033
Species: Caenorhabditis elegans
Database: WormEnrichr library RNAi Phenotypes WormBase 2018
Set type: genes associated with a phenotype

Genes (14):
- lin-41 (Protein lin-41)
- rege-1 (Endoribonuclease rege-1)
- nhr-23 (Nuclear hormone receptor family member nhr-23)
- rack-1 (Small ribosomal subunit protein RACK1)
- lin-28 (Protein lin-28)
- nhr-25 (Nuclear hormone receptor family member nhr-25)
- F02E9.1 (Vacuolar ATPase assembly protein VMA22)
- alg-1 (Protein argonaute-1)
- apl-1 (Amyloid-beta-like protein)
- daf-12 (Nuclear hormone receptor HR3;Nuclear hormone receptor family member daf-12)
- dcr-1 (Death-promoting deoxyribonuclease)
- din-1 (Daf-12-interacting protein 1)
- lin-29 (C2H2-type domain-containing protein;Zinc finger transcription factor lin-29)
- hbl-1 (C2H2-type domain-containing protein;Hunchback-like protein)
